COLO849 SKIN
Homo sapiens, Enrichr library Cancer Cell Line Encyclopedia

Set type: genes highly expressed in a cancer cell line relative to other lines
Resource: https://portals.broadinstitute.org/ccle/home

Genes (173):
ABCA9, ABCB5, ABCG5, ACP5, ANO4, APOD, APOLD1, ARFGAP1, ARHGAP5-AS1, ARHGDIG, ART3, ASPA, BCAS3, BIN3, BIN3-IT1, BIRC7, BMP8B, C10orf90, CALHM4, CD36, CDH19, CFAP20DC, CILP2, CLDN20, CPN1,
CPXM2, CSMD1, CSPG4, CTAG2, CUBN, DAAM2, DCSTAMP, DCT, DGKI, DIRAS1, DNASE2B, DOK3, EDN3, EDNRB, EGR3, EMCN, ERVFRD-1, FAM178B, FARP2, FBXO7, FLJ41484, FMN2, FOLH1, FOXD3, FRMD4A,
FXYD1, GAPDHS, GDNF, GHR, GPR3, GRIN2D, HR, HSPA6, HTN1, HTR2B, IL1RAPL1, INPP5F, INTS1, ITGA7, ITIH5, KDR, LAMA4, LGI3, LIMK1, LINC00326, LINC00473, LINC00520, LOC100505644, LOC100506154, LOC151534,
LOC285000, LOC645591, LONRF2, LPL, LRGUK, LRRC4B, LRRK2, MAG, MAP3K11, MED15, MEGF10, MFSD12, MGC16025, MIF-AS1, MITF, MLANA, MLIP, MMP17, MPZ, MUC7, NCKAP5L, NELL1, NEURL2, NHEG1, NHSL1,
NPAS1, NPR1, NRG3, OAF, OCA2, OXSM, PCBP4, PCDHB3, PDE2A, PES1, PFKFB4, PLA1A, PLEKHA4, PLN, PLP1, PLXNB3, PMEL, POU3F2, PPY, PRR7, PTPA, RELL2, RENBP, RLBP1, ROPN1,
RPL23AP32, RSPH9, RXRG, S100A1, S100B, SDC3, SELENON, SEMA3B, SERPIND1, SHROOM4, SLAMF9, SLC16A6, SLC27A3, SLC35B2, SLC45A2, SLC5A4, SLITRK2, SND1, SND1-IT1, SORCS1, SOX10, SOX8, SYTL5, TAC1, TAFA2,
TBC1D10A, THBS2, TIMMDC1, TMEM67, TNFRSF14, TRIM51, TRIM62, TRIM63, TRIML2, TSC22D4, TSPAN14, TUBB4A, TYR, UCN2, USP19, VAT1, VGF, WDR91, WFDC1, XK, XYLB, ZNF280A, ZNF628
